t-circle formation
Mus musculus, Gene Ontology annotations

A telomere maintenance process that results in the formation of a telomeric circle, or t-circle. A t-circle is an extrachromosomal duplex or single-stranded circular DNA molecule composed of t-arrays. T-circles are involved in the control of telomere length via alternative-lengthening of telomeres (ALT) pathway and telomere rapid deletion (TRD).

Identifier: GO:0090656
Synonyms: telomeric circle formation
Parent terms: is a formation of extrachromosomal circular DNA; part of telomere maintenance via telomere trimming
Aspect: biological process
Evidence codes: IBA biological aspect of ancestor; IEA electronic annotation; IMP mutant phenotype; ISO sequence orthology

Genes annotated directly (5):
- Ercc1 (excision repair cross-complementing rodent repair deficiency, complementation group 1): involved in, IMP (happens during cell cycle) PMID:22579284
- Nbn (nibrin): involved in, IEA; ISO
- Slx1b (structure-specific endonuclease subunit SLX1B): involved in, IMP (happens during cell cycle) PMID:22579284; IEA
- Slx4 (SLX4 structure-specific endonuclease subunit): involved in, IMP (happens during cell cycle) PMID:22579284; IEA; ISO
- Xrcc3 (X-ray repair complementing 3): involved in, IBA; IEA; ISO
